# Impaired Temperature Sensation

Organism: Homo sapiens
Source: Harmonizome dataset DisGeNET Gene-Disease Associations
Set type: disease
Association: gene-disease associations curated from genetic association studies
Measurement: genetic association by data aggregation from genome-wide association and other genetic association studies

A reduced ability to discriminate between different temperatures. (Human Phenotype Ontology, HP_0010829)

Genes (8):
- ABCA1 (ATP binding cassette subfamily A member 1)
- HPGD (15-hydroxyprostaglandin dehydrogenase)
- HSPB1 (heat shock protein family B (small) member 1)
- MFN2 (mitofusin 2)
- NGF (nerve growth factor)
- NTRK1 (neurotrophic receptor tyrosine kinase 1)
- SLCO2A1 (solute carrier organic anion transporter family member 2A1)
- TGM1 (transglutaminase 1)

Link: https://www.disgenet.org/browser/0/1/0/C4021222
